Organism: Homo sapiens
Source: miEAA, miRTarBase mature

microRNAs (1):
hsa-miR-122-5p

microRNA set: APMAP
